Organism: Rattus norvegicus
Source: miEAA, miRWalk GO mature

microRNAs (1):
- rno-miR-290

microRNA set: GO0008353 rna polymerase ii carboxy terminal domain kinase activity
